SMN-Sm protein complex
Schizosaccharomyces pombe, Gene Ontology annotations

A protein complex formed by the association of several methylated Sm proteins with the SMN complex; the latter contains the survival motor neuron (SMN) protein and at least eight additional integral components, including the Gemin2-8 and unrip proteins; additional proteins, including galectin-1 and galectin-3, are also found in the SMN-SM complex. The SMN-Sm complex is involved in spliceosomal snRNP assembly in the cytoplasm.

Identifier: GO:0034719
Parent terms: is a Sm-like protein family complex; part of cytoplasm
Child terms with annotated genes: SMN complex (6)
Aspect: cellular component
Evidence codes: IBA biological aspect of ancestor; IEA electronic annotation

Genes annotated directly (4):
- gem7 (protein Gem7): part of, IEA
- smd1 (Sm snRNP core protein Smd1): part of, IBA
- smd3 (Sm snRNP core protein Smd3): part of, IBA
- smg1 (Sm snRNP core protein Smg1): part of, IBA

Further genes annotated to more specific terms (5):
yip11 gem6 gem8 smn1 yip12
